inviable curved elongated vegetative cell
Schizosaccharomyces pombe, PomBase single-locus phenotype annotations

A cell morphology phenotype in which a vegetatively growing cell is inviable, is elongated, and is curved along the long axis. In a curved cell, the long axis follows a smooth bend rather than a straight line.

Identifier: FYPO:0002411
Synonyms: curved elongated inviable cell; inviable curved elongated cell; inviable curved elongated cell during vegetative growth; lethal; curved elongated vegetative cell
Parent terms: is a inviable elongated vegetative cell; is a inviable curved vegetative cell; is a curved elongated vegetative cell
Child terms with annotated genes: inviable after spore germination, without cell division, with elongated, curved germ tube (3); inviable after spore germination, single cell division, with elongated, curved germ tube (1); inviable branched, curved, elongated vegetative cell (7); inviable curved elongated mononucleate vegetative cell (2)

Genes whose perturbation gives this phenotype (13):
- snf21 (RSC-type complex ATPase Snf21): snf21delta (deletion, microscopy) PMID:23697806
- prp4 (serine/threonine protein kinase Prp4): prp4delta (deletion, microscopy) PMID:23697806
- asf1 (histone H3-H4 chaperone Asf1): asf1-33 (amino_acid_mutation, Not assayed or wild type, microscopy) PMID:22291963
- nup45 (FG-nucleoporin Nup45): nup45delta (deletion, microscopy) PMID:23697806
- alp11 (tubulin-specific chaperone cofactor B): alp11+ (wild_type, Overexpression, microscopy) PMID:10473641
- prp16 (ATP-dependent RNA helicase Prp16): prp16delta (deletion, microscopy) PMID:23697806
- rpb8 (DNA-directed RNA polymerase subunit Rpb8): rpb8delta (deletion, microscopy) PMID:23697806
- mcs2 (transcription factor TFIIH complex cyclin Mcs2): mcs2delta (deletion, microscopy) PMID:23697806
- sfh1 (RSC complex subunit Sfh1): sfh1delta (deletion, microscopy) PMID:23697806
- rsc7 (RSC complex subunit Rsc7): rsc7delta (deletion, microscopy) PMID:23697806
- rsd1 (RNA-binding protein Rsd1): rsd1delta (deletion, microscopy) PMID:23697806
- gfh1 (gamma tubulin complex GCP4 subunit Gfh1): gfh1+ (wild_type, Overexpression, microscopy) PMID:15004232
- gem8 (protein gem8): gem8delta (deletion, microscopy) PMID:23697806

Further genes annotated to more specific terms (9):
- alp5 (chromatin-remodeling complex subunit Arp4)
- med7 (mediator complex subunit Med7)
- med9 (protein Med9)
- mtr10 (karyopherin Mtr10)
- rpb3 (DNA-directed RNA polymerase II core subunit Rpb3)
- spf30 (splicing factor Spf30)
- srb6 (mediator complex subunit Med22)
- srb7 (mediator complex subunit Med21)
- tfg1 (transcription factor TFIIF complex alpha subunit Tfg1)
